positive regulation of axon guidance (GO:1902669)
Homo sapiens, miEAA, GO Annotations indirect mature

microRNAs (6):
hsa-miR-1-3p hsa-miR-124-3p hsa-miR-186-5p hsa-miR-615-3p hsa-miR-877-5p hsa-miR-92a-3p
